# Hairy cell leukemia

Organism: Homo sapiens
Source: Enrichr library Rare Diseases GeneRIF Gene Lists
Set type: genes associated with a disease
Resource: https://www.ncbi.nlm.nih.gov/gene/about-generif

Genes (69):
TNFRSF9, BRAF, BCOR, CDKN1B, IFN1@, NOX5, MYD88, FMOD, ANXA1, MAP2K1, NFKB1, MME, CD79B, NFKB2, TGFB1, RHOH, CAV1, PRAME, SYNJ2, CD160, JAM3, MAF, CD22, PSMC3, CCND2,
NSA2, TP53, PTPRC, REL, TBX21, FCRL5, IL3RA, DPP4, ITGAE, CCND1, ROR1, TNFRSF13C, MAPK3, VTN, IFNG, BCL2, MIR221, CD52, TAF7, CD200, ITGAX, MAPK1, DNAJC24, MIR22, CD27,
ENC1, NOTCH2, IGH, TLE1, FN1, CD38, SOX11, IFNA1, CD1D, FLT3, JUND, AICDA, IFNL3, PARP1, TLX1, IL2RA, RUNX1T1, ROR2, HES1
